# regulation of superoxide anion generation

Organism: Homo sapiens
Source: Gene Ontology annotations
Aspect: biological process
Evidence codes: IEA electronic annotation; ISS sequence or structural similarity

Any process that modulates the frequency, rate or extent of enzymatic generation of superoxide by a cell.

Genes annotated directly (1):
- SYK (spleen associated tyrosine kinase): involved in, ISS; IEA

Further genes annotated to more specific terms (20):
- AGT (angiotensinogen)
- APP (amyloid beta precursor protein)
- CD177 (CD177 molecule)
- CLEC7A (C-type lectin domain containing 7A)
- CRP (C-reactive protein)
- CYBA (cytochrome b-245 alpha chain)
- ELAVL1 (ELAV like RNA binding protein 1)
- F2RL1 (F2R like trypsin receptor 1)
- FPR2 (formyl peptide receptor 2)
- GNAI2 (G protein subunit alpha i2)
- GSTP1 (glutathione S-transferase pi 1)
- ITGAM (integrin subunit alpha M)
- ITGB2 (integrin subunit beta 2)
- MAPT (microtubule associated protein tau)
- PON3 (paraoxonase 3)
- PRKCD (protein kinase C delta)
- PRKCE (protein kinase C epsilon)
- SOD1 (superoxide dismutase 1)
- TGFB1 (transforming growth factor beta 1)
- TYROBP (transmembrane immune signaling adaptor TYROBP)

Identifier: GO:0032928
Synonyms: regulation of superoxide release
Parent terms: is a regulation of superoxide metabolic process
Regulates: regulates superoxide anion generation
Child terms with annotated genes: negative regulation of superoxide anion generation (1); positive regulation of superoxide anion generation (20)
